positive regulation of calcium ion-dependent exocytosis (GO:0045956)
Mus musculus, miEAA, GO Annotations indirect mature

microRNAs (28):
mmu-miR-124-3p mmu-miR-136-5p mmu-miR-149-5p mmu-miR-15a-5p mmu-miR-17-5p mmu-miR-19b-3p mmu-miR-216a-5p mmu-miR-24-3p mmu-miR-26a-5p mmu-miR-299a-3p mmu-miR-301b-3p mmu-miR-3071-5p mmu-miR-3110-3p mmu-miR-324-3p mmu-miR-340-5p mmu-miR-34a-5p mmu-miR-34b-5p mmu-miR-362-5p mmu-miR-411-5p mmu-miR-466f-3p mmu-miR-466q mmu-miR-467f mmu-miR-5119 mmu-miR-541-5p mmu-miR-669c-3p
mmu-miR-758-3p mmu-miR-770-3p mmu-miR-7b-5p
